positive chemotaxis
Mus musculus, miEAA, miRPathDB GO Biological process mature

microRNAs (2):
mmu-miR-186-5p, mmu-miR-142a-5p
